# WAY-300063

Organism: Homo sapiens
Source: Probes & Drugs

Targets (6):
- HPGD (15-hydroxyprostaglandin dehydrogenase): biochemical pActivity 5.35
- MAPT (microtubule associated protein tau): biochemical pActivity 4.82
- LMNA (lamin A/C): biochemical pActivity 5.2
- FTL (ferritin light chain): biochemical pActivity 5.0
- KMT2A (lysine methyltransferase 2A): biochemical pActivity 4.85
- RORC (RAR related orphan receptor C): biochemical pActivity 4.45
